GOBP_POSITIVE_REGULATION_OF_CELLULAR_RESPONSE_TO_HYPOXIA
Homo sapiens, MSigDB 2026.2.Hs, GO biological process

positive regulation of cellular response to hypoxia

Exact source: GO:1900039

Members (5):
- GRM5 (glutamate metabotropic receptor 5)
- MIR21 (microRNA 21)
- KCNK2 (potassium two pore domain channel subfamily K member 2)
- DNMT3A (DNA methyltransferase 3 alpha)
- MIR145 (microRNA 145)
